Disease: Adult Oligodendroglioma
Species: Homo sapiens
Database: DisGeNET, curated associations
UMLS: C0279070
Class: Neoplastic Process

Associated genes (7):
- IDH1 (isocitrate dehydrogenase (NADP(+)) 1): score 0.40; CTD; 1 papers
- IDH2 (isocitrate dehydrogenase (NADP(+)) 2): score 0.40; CTD; 1 papers
- DTX1 (deltex E3 ubiquitin ligase 1): score 0.30; CTD; 1 papers
- GDNF (glial cell derived neurotrophic factor): score 0.30; CTD; 1 papers
- HES1 (hes family bHLH transcription factor 1): score 0.30; CTD; 1 papers
- HEY1 (hes related family bHLH transcription factor with YRPW motif 1): score 0.30; CTD; 1 papers
- GFOD3P (Gfo/Idh/MocA-like oxidoreductase domain containing 3, pseudogene): score 0.30; CTD; 1 papers
